Compound: SAPITINIB
Species: Homo sapiens
Database: DGIdb

Targets (4):
- ERBB3 (erb-b2 receptor tyrosine kinase 3): inhibitor; ChEMBL, GuideToPharmacology, MyCancerGenome
- ERBB2 (erb-b2 receptor tyrosine kinase 2): inhibitor; ChEMBL, GuideToPharmacology, MyCancerGenome, TTD
- BRAF (B-Raf proto-oncogene, serine/threonine kinase): JAX-CKB
- EGFR (epidermal growth factor receptor): inhibitor; ChEMBL, GuideToPharmacology, MyCancerGenome
